Gene set: Sclerocystic Ovaries
Species: Homo sapiens
Database: Enrichr library DisGeNET
Set type: genes associated with a disease
Resource: https://www.disgenet.org

Genes (165):
MAD2L1, CDC6, CCNE2, RRM2, PLIN1, MAP3K1, POR, RP2, HSD3B1, TOP2A, ATF1, BSCL2, HOOK3, DHH, TTK, MGAT5B, SFTPC, REXO1, CBX2, FGF18, NRG1, ZMYM5, LARP4, ABCB6, BCL2,
KRT3, DUX4L5, SRSF10, FUT7, RUNX3, ARHGAP23, FOXP3, ZNF430, SOX3, CCNB1, THAP3, CAMK2D, HNF1A, LRATD1, TMEM151A, CDH15, SCT, ADARB1, AKR1C2, TCF15, LIPE, AKR1C1, AKT2, DLG4, MTNR1B,
GP1BB, CIMAP1B, MAPK8IP3, MYBL1, ANLN, JSRP1, AKR1C3, CGB5, BBOF1, DACT3, TAB1, LINC00475, IL34, DMD, CEP55, CKS2, RAB2A, AGPAT2, GAB1, DCBLD2, TNPO2, TMF1, BAX, AZGP1, RHPN1,
NR5A1, CLDN4, CMTR2, HMMR, S100P, LIFR, LEP, TNRC6B, DMRT1, TTLL9, CYP19A1, TRPV6, IGHG1, TBX1, NOP53, SPATA21, ASPM, PTGER3, TMEFF2, TMEM151B, ELAVL3, ARHGAP30, PDLIM4, SPTBN4, INS,
SETD2, SRD5A1, PDE3B, NMNAT3, LIF, SCNN1A, FBXO44, CIDEC, NR0B1, MAPRE3, BMP15, GNAS, PWWP2B, MORN1, LMNA, HACD1, IQCC, PNPLA2, LSM5, ADAMTS7, TONSL, FSHR, ADGRD2, NPB, ISYNA1,
PTCRA, LHB, LPCAT2, MALAT1, PRKD2, PTAFR, RBP4, ZSWIM9, STAR, MANEA, RASL10B, ZNF205, ATM, SOX15, HELLS, SOX9, WT1, GDF9, CARMIL3, FLT4, PLEKHG5, HSD3B2, ANTXR2, KICS2, BLOC1S3,
SRY, RPL37A, DDX54, S100A7A, LTK, SAP30L, TFRC, BCL11A, TEAD2, UBE2H, PBK, RACGAP1, ERRFI1, CNTROB, EMSY
